Organism: Rattus norvegicus
Source: Rat Genome Database disease ontology annotations
Evidence codes: ISO sequence orthology

Genes annotated directly (1):
- Sftpa1 (surfactant protein A1): ISO from ClinVar PMID:25741868

Disease: chromosome 16p11.2 deletion syndrome, 593-kb
A chromosomal deletion syndrome characterized by language delay and mild intellectual disability that has material basis in partial deletion of a contiguous 593-kb region of chromosome 16p11.2 (chr16:29.5-30.1 Mb).
Identifier: DOID:0070515
Synonyms: 16p11.2 deletion syndrome; Proximal 16p11.2 microdeletion syndrome
Parent terms: is a chromosomal deletion syndrome; is a intellectual disability; is a autistic disorder
